# Thanatophoric Dysplasia, Type I

Organism: Rattus norvegicus
Source: Rat Genome Database disease ontology annotations
Evidence codes: ISO sequence orthology

Genes annotated directly (1):
- Fgfr3 (fibroblast growth factor receptor 3): ISO from CTD; ISO from OMIM; ISO from ClinVar PMID:10

Identifier: DOID:9008968
Synonyms: lethal short-limbed platyspondylic dwarfism, San Diego type; Platyspondylic Lethal Skeletal Dysplasia, San Diego Type; TD; TD1; thanatophoric dysplasia type 1
Parent terms: is a thanatophoric dysplasia
